Organism: Homo sapiens
Source: Rat Genome Database disease ontology annotations
Evidence codes: EXP inferred from experiment

Genes annotated directly (1):
- FLCN (folliculin): EXP from CTD PMID:12204536

Disease: renal oncocytoma
Benign oxyphilic adenomas which occur in the kidney. They consist mostly of abnormal epithelial cells that are larger than renal carcinoma cells. [MESH]
Identifier: DOID:6245
Synonyms: kidney oncocytoma; oncocytoma of kidney; renal epithelial oncocytic tumor
Parent terms: is a kidney benign neoplasm; is a oxyphilic adenoma
